Organism: Mus musculus
Source: Gene Ontology annotations
Aspect: biological process
Evidence codes: IDA direct assay; IGI genetic interaction; IMP mutant phenotype

Genes annotated directly (5):
- Cntnap2 (contactin associated protein-like 2): involved in, IMP (occurs in neuron) PMID:31141683
- Kcnq2 (potassium voltage-gated channel, subfamily Q, member 2): acts upstream of or within, IGI with Kcnq2 PMID:23716673; IMP PMID:24719109; IDA PMID:26312501; IGI with Kcnq3 PMID:30382937
- Kcnq3 (potassium voltage-gated channel, subfamily Q, member 3): acts upstream of or within, IGI with Kcnq3 PMID:23716673; IDA PMID:26312501; IMP PMID:26733196; IGI with Kcnq2 PMID:30382937
- Scn11a (sodium channel, voltage-gated, type XI, alpha): involved in, IMP PMID:18270172; IMP PMID:25959819; IMP PMID:27224030; IMP PMID:30557356; 1 more
- Sod1 (superoxide dismutase 1, soluble): acts upstream of or within, IMP PMID:30952836

GO term: action potential initiation
The initiating cycle of an action potential. In vertebrate neurons this typically occurs at an axon hillock. Not all initiated axon potentials propagate.
Identifier: GO:0099610
Synonyms: action potential firing; action potential triggering
Parent terms: is a action potential
